Organism: Mus musculus
Source: miEAA, GO Annotations indirect mature

microRNAs (85):
mmu-let-7b-5p, mmu-miR-106a-5p, mmu-miR-106b-5p, mmu-miR-1195, mmu-miR-1197-3p, mmu-miR-1199-5p, mmu-miR-124-3p, mmu-miR-125b-2-3p, mmu-miR-129-5p, mmu-miR-1298-5p, mmu-miR-139-5p, mmu-miR-149-5p, mmu-miR-15a-5p, mmu-miR-17-5p, mmu-miR-1843a-5p, mmu-miR-186-5p, mmu-miR-1896, mmu-miR-190a-5p, mmu-miR-19b-3p, mmu-miR-204-5p, mmu-miR-20a-5p, mmu-miR-20b-5p, mmu-miR-211-5p, mmu-miR-223-3p, mmu-miR-224-5p,
mmu-miR-24-3p, mmu-miR-26a-5p, mmu-miR-290a-5p, mmu-miR-292a-5p, mmu-miR-297a-5p, mmu-miR-298-5p, mmu-miR-29a-3p, mmu-miR-29b-3p, mmu-miR-29c-3p, mmu-miR-301b-3p, mmu-miR-3057-3p, mmu-miR-3064-5p, mmu-miR-3082-5p, mmu-miR-3085-3p, mmu-miR-3087-3p, mmu-miR-3089-5p, mmu-miR-3095-3p, mmu-miR-30a-5p, mmu-miR-30b-5p, mmu-miR-30c-5p, mmu-miR-30d-5p, mmu-miR-30e-5p, mmu-miR-3102-3p, mmu-miR-3113-5p, mmu-miR-324-3p,
mmu-miR-325-3p, mmu-miR-340-5p, mmu-miR-3470a, mmu-miR-34b-5p, mmu-miR-362-5p, mmu-miR-384-5p, mmu-miR-425-5p, mmu-miR-466f-3p, mmu-miR-509-5p, mmu-miR-5098, mmu-miR-5101, mmu-miR-511-5p, mmu-miR-5113, mmu-miR-5119, mmu-miR-5123, mmu-miR-5135, mmu-miR-532-5p, mmu-miR-541-5p, mmu-miR-542-3p, mmu-miR-543-3p, mmu-miR-590-3p, mmu-miR-669b-5p, mmu-miR-692, mmu-miR-693-3p, mmu-miR-695,
mmu-miR-706, mmu-miR-709, mmu-miR-744-5p, mmu-miR-759, mmu-miR-762, mmu-miR-764-3p, mmu-miR-802-5p, mmu-miR-804, mmu-miR-9-5p, mmu-miR-93-5p

microRNA set: regulation of cell morphogenesis (GO:0022604)
